detection of mechanical stimulus involved in sensory perception of pain
Homo sapiens, Gene Ontology annotations

The series of events involved in the perception of pain in which a mechanical stimulus is received and converted into a molecular signal.

Identifier: GO:0050966
Synonyms: perception of pain, detection of mechanical stimulus; perception of pain, sensory detection of mechanical stimulus; perception of pain, sensory transduction of mechanical stimulus; sensory detection of mechanical stimulus during perception of pain; sensory transduction of mechanical stimulus during perception of pain
Parent terms: is a detection of mechanical stimulus involved in sensory perception; part of sensory perception of pain
Aspect: biological process
Evidence codes: IEA electronic annotation; ISS sequence or structural similarity

Genes annotated directly (3):
- KCNA1 (potassium voltage-gated channel subfamily A member 1): involved in, ISS; IEA
- SCN1A (sodium voltage-gated channel alpha subunit 1): involved in, ISS; IEA
- TMEM120A (transmembrane protein 120A): involved in, ISS; IEA

Genes annotated directly: involved in, IEA (7):
NTRK1, CXCL12, HTR2A, BACE1, TNF, SCN11A, ITGA2
